NFIC (nuclear factor I C)
Homo sapiens, TransmiR v3, literature

Activated microRNAs (1):
- hsa-mir-204: umbilical vein endothelial cells, Luciferase reporter assay; PMID 37710299
